MP:0011085 postnatal lethality, complete penetrance
Mus musculus, Enrichr library MGI Mammalian Phenotype 2017

Set type: genes associated with a phenotype

Genes (384):
Ache, Acta1, Actc1, Acvr2b, Adam17, Adam22, Adam23, Adarb1, Adcy3, Adcy7, Adcyap1, Adk, Afg3l2, Ahi1, Aldh1a2, Alpl, Angpt2, Ank1, Ank2, Ank3, Ano1, Apaf1, Apc, Hap1, Aqp11,
Aqp2, Arg1, Arhgap35, Arl3, Arnt2, Arx, Ascl2, Asl, Atp1b2, Atp7a, Atp7b, Atp8a2, Avp, Avpr2, Bag3, Barhl2, Baz1b, Bclaf1, Bdnf, Bicc1, Bmp4, Bmp7, Bsnd, C1galt1c1, Cacna1a,
Cacna1c, Camta1, Casp3, Casr, Cbfb, Ccdc40, Cd247, Cdkn1c, Cfc1, Cfl2, Cftr, Chd2, Chrng, Clcf1, Cldn7, Cnga2, Cntn1, Col4a2, Col7a1, Cps1, Crebbp, Crim1, Csf1r, Csnk1d, Cst6,
Cyfip2, Cys1, Dab1, Dbt, Dchs1, Dgat2, Cit, Dlx5, Dnm1, Dnmt3a, Dnmt3b, Dpp9, Drgx, Dscam, Dsg4, Dst, Dvl3, Edn2, Edn3, Ednrb, Efnb2, Egfr, Egr2, Eif2ak3, Eln,
Epc1, Epcam, Erbb3, Ercc1, Ercc5, Esrrg, Evc, Eya4, Ezr, F10, F2, Trf, F3, Fah, Fat1, Fbn1, Fermt1, Fermt3, Fgfr1, Fgfr2, Fosl2, Foxa1, Foxe1, Foxf2, Foxj1, Foxp2,
Foxp3, Gabrg2, Gap43, Gars1, Gba1, Gga2, Gja1, Gk, Gli2, Gli3, Glis3, Glra1, Gmnc, Gnas, Gnasas1, Gne, Gpc3, Grem1, Gria2, Grin1, Grin2b, Gtf2h5, Hbb, Hdac4, Hes7,
Hey2, Hmx2, Hmx3, Hoxa1, Hs3st1, Hsd3b7, Hydin, Id2, Igf2, Igf2r, Inpp4a, Inppl1, INS, Insr, Irf2bp2, Irf6, Itga9, Itgb8, Itpa, Jag2, Jun, Kat2a, Kcna2, Kcnj10, Kdr,
Keap1, Kif14, Kif1a, Kit, Kitl, Klf7, Klhl40, Kmt2e, Krt1, Krt14, Krt6a, L1cam, Lama3, Lamb2, Lamb3, Lamc2, Ldb3, Ldha, Lef1, Lgi1, Lhx5, Lhx6, Lin28a, Lmf1, Lmna,
Loxl3, Lpcat3, Maf, Magi2, Maml1, Map3k12, Gck, Mbd5, Mecom, Mefv, Mir205, Mllt3, Mmp14, Mmut, Mnt, Mgat2, Mtf2, Myh10, Myh11, Myh6, Mymk, Myo5a, Myt1, Nags, Neb,
Nedd4l, Neurod1, Neurog2, Neurog3, Nf1, Nfasc, Nfkbia, Nkx2-2, Nlrp3, Nova1, Nova2, Nphs1, Nphs2, Nppc, Nr3c1, Nr3c2, Nr5a1, Nsd2, Ntf3, Ntn1, Ntrk2, Ntrk3, Oca2, Otp, Otx2,
Pafah1b1, Pax3, Pax4, Pax6, Pax8, Pcca, Pcdh10, Pck1, Pdgfc, Pdgfra, Pdx1, Perp, Pex2, Pex5, Phox2a, Pikfyve, Plac1, Plec, Plp1, Pou3f1, Pou3f2, Prickle1, Prkab1, Pkd1, Prkg1,
Prox1, Ptch1, Ptger4, Pthlh, Ptpn6, Pts, Rcor1, REN, Ret, Rgmb, Rgs10, Rhbdf1, Rigi, Ripk1, RNR2, Robo2, Rora, Rpl38, Rps27l, Runx1, Runx3, Ryr2, Satb1, Scn1a, Scn1b,
Scn2a, Scn8a, Scnn1b, Senp1, Sftpa1, Shox2, Sim2, Sirt1, Slc11a2, Slc12a1, Slc12a5, Slc17a5, Slc17a6, Slc18a2, Slc19a1, Slc1a2, Slc23a1, Slc2a2, Slc38a3, Slc43a2, Slc4a1, Slc4a4, Slc6a5, Slco2a1, Smarcc2,
Smoc1, Snrpn, Socs1, Socs7, Sod2, Xdh, Sox10, Sox6, Speg, Spi1, Spin1, Spink1, Spta1, St14, Stim1, Stk36, Stra6, Stx1b, Sv2a, Synj1, Syt1, Tab1, Tbk1, Tbr1, Tcf12,
Tcf4, Tcirg1, Tfap2b, Tgfb1, Tgfb3, Th, Thra, Tk2, Tnni3, Tor1a, TP53BP2, Traf3, Traf6, Trp53, Twsg1, Uggt1, Unc13a, Utf1, Vac14, Vamp1, Vcp, Vegfa, Vkorc1, Wnt4, Wwox,
Xirp2, Zfp36l2, Zfp423, Zfx, Zic1, Zic2, Zmpste24, Sp2
